V, right, paravermis
Homo sapiens, Harmonizome dataset Allen Brain Atlas Adult Human Brain Tissue Gene Expression Profiles

Set type: tissue
Association: gene-tissue associations by differential expression of gene across tissues
Measurement: gene expression by microarray

High expression (1639):
PELP1, MTF2, LCE3B, BIRC6, PLD2, FER1L5, IGHMBP2, LOC644083, LINC02078, GJB5, CCDC183, CACNG5, WDSUB1, SMPDL3B, TRAF2, FAM220A, AGFG2, SLC26A1, CHRNA10, OR6N1, GAL3ST3, C16orf90, LOC729458, ANKLE1, PRR15L,
SYNDIG1, PGM1, SYCN, CTSE, BAK1, ACTL9, TTTY14, TSPAN17, GNG13, ENPP3, ZNF581, CA8, AQP7, ZNF843, SLC45A1, RCOR2, ZNF668, AARS2, KRTAP4-4, BRCC3, SLC37A1, ZKSCAN4, SERPINF2, TNFAIP3, AMIGO1,
PKN2, KLC3, CEP76, MSGN1, NACA, IQSEC3, SPRY3, KIFC1, PLVAP, ZNF408, TMPRSS9, INHA, RBPJL, ZNF773, CHRNG, DYNAP, VSX1, UBE2I, TIGD3, KCNJ15, SYCP1, BARX2, AFAP1L2, HCAR2, HDAC3,
INSM1, HYMAI, PRDM10, MAST1, CELF4, ARHGEF33, GSC2, MASP2, RSPO1, DEDD2, NKAIN1, C10orf95, LAX1, PKMYT1, CCR9, KCNQ4, GJA5, PCP2, STK17B, BAHCC1, PKN3, TFAMP1, TMEM89, LOC100133131, COL4A2,
C4BPB, THPO, TSPO2, BBC3, DCAF8L1, LOC338667, LOC439933, LHX1, TREX2, TOR2A, ODF4, ZNF576, MLXIP, LCN8, EPHB1, DEFB129, C12orf56, SCNN1D, IBA57, ABCA4, ROR1, PCSK9, BCORL1, ARID3C, HYLS1,
NFX1, LOC100130093, VN1R1, HNRNPU, MST1R, TSKS, CXCR2P1, COL5A1, FADS6, TRIM46, PPM1D, LGALS4, GRM6, HPX-2, ATN1, TCP10L, MSRA, RNF207, NRDE2, KRTAP10-3, ITFG2, KLK8, TMPRSS7, TGFB1I1, IL36R,
SLC9A8, LINGO4, MUC5AC, EYA3, TFAP2A, IRF2BP1, RNF212, KIF18B, C11orf21, ACTRT1, C1QTNF2, DISP2, EHD1, FBXL8, MFSD2B, ELAVL3, CROCC, FUT1, EPB41, FBXL20, TRRAP, CELA1, LOC100288367, TSPAN5, SLC49A3,
CCDC120, NR2E3, ATRIP, MCM5, BTNL2, UPK3B, ESPN, DAB1, FAM76B, EPHB3, KCTD11, FGL2, PRAC1, PRSS22, MAB21L4, APOBR, CLEC11A, KRT39, ADAMTS2, MMP21, HOXC11, FANCD2, SMCR8, LIMA1, LOC100129917,
TAS2R31, GLYCTK, CSHL1, SPRR3, OR1I1, TSEN54, GBGT1, OXLD1, WASHC2A, PLCH2, LOC283588, DND1P2, GGT7, ZNF213, ZNF446, SLC22A31, CHST5, PNPLA2, ZFTA, TMED9, NKX2-6, PSPN, LRIT2, IL17C, ZNF16,
FUT5, NFATC2IP, H2AC4, TTLL13, SYNGR4, LGALS13, ITPRIPL1, RPL8, CASP14, CTRC, OR13A1, ADGRF3, DTX3, PLA2G4D, ZNF702P, KASH5, FLJ33534, FRY, KANSL2, PRRT4, KRTAP10-1, HSPB2, REEP2, POFUT1, PERP,
AMHR2, MCM3AP-AS1, GGT6, PRR11, FAT2, SEMA6C, LOC100128239, LY6G5B, CRYBG2, MOGS, LOC100134173, TAS2R43, MRPS34, TOE1, CBFA2T3, CES2, LOC100130987, SPTBN2, PYM1, ASB10, SSU72L6, KIAA0087, CYP1A2, PIAS3, SRRM3,
SEPTIN9, HSD17B1, CHTF18, KCTD14, KCNV2, HSD11B2, PMS2P9, PRM1, NUTM2D, MAP3K3, SMTN, DEFB130A, IMPDH2, DPPA5, CDYL2, DELE1, NPIPB8, ST20-AS1, SNRNP70, CCDC57, BRD4, TKFC, KDM4B, ST6GALNAC4, STAG3L2,
PRODH2, LRWD1, ASGR1, SETD6, NEURL3, ZNF415, KIR3DL3, CORO1B, ATP7B, PAX5, XKR8, PAG1, TMEM63C, ARMS2, COLEC11, ZNF543, PDSS1, ATAD3A, RMC1, FSCN3, NDUFB11, SPDYE2B, IRF2BPL, WFIKKN1, U2AF2,
COMMD5, PVRIG, SLFNL1, KRT24, TARBP2, ZNF154, RHBG, ADORA2A-AS1, ZNF616, ADAT3, TAPBP, UNC50, WHR1, PHOSPHO2, FRMD8, INAFM1, COASY, ZGLP1, LINC02694, OR2Y1, SECTM1, TEKTIP1, C1orf35, ZBTB35, EXOSC10,
SORBS3, SPPL2B, PGM2, TMEM61, ZNF630, HOXA11, SPATA7, KIRREL3-AS3, FAAP100, FANCG, CDH24, G6PD, ZNF324, LGALS3, BTBD17, ARID3A, TYSND1, TTC16, RUNX1T1, ZBTB22, UBN1, SPRED3, DISP1, BRF1, TEX10,
HCFC1, TIMM29, FAM222A-AS1, FOXO3, C11orf86, GPR31, MIS18A, ZNF862, CDH22, ITPR1, OR1N2, TTTY6B, SLC13A2, NRG2, ATF6B, XKR7, KLF13, POU2F3, BGLAP, PLA2G15, PRR35, ZNF544, LOC199882, BCAR1, HSF1,
SLC52A2, SMYD5, STAG3L1, DKFZp434L192, MICA, ZNF322P1, CLUH, DEFB115, IQCN, RBM38, NR2C2AP, PDCD11, GEMIN7, PATL1, ZNF524, LOC100129478, OR51G2, ZNF416, OTOP3, TRIM26, ACAP3, ZSWIM9, MMP9, LEO1, LINC01128,
CAMP, PLEKHG6, NR2C2, LEFTY1, NPIPB5, TONSL, LHFPL4, SULT1A4, NYAP1, FAM217A, MTCL2, ZNF784, SCT, POU2F2, LCE2C, GFRA3, MAPK7, SYNGR1, VPS37D, WDR90, ETV2, SSC5D, SDHAP1, ALDH3B2, RFX7,
PPP1R17, CA9, SUV39H2, CYB561D1, CDK16, SKOR1, LINC00552, MAGEA2, COL6A1, MAPKBP1, SLC1A6, GRIN2C, POLR2K, ABLIM3, SUN5, PYGB, ISM2, TEPSIN, CPN1, HOMER3, BARHL1, WFDC10A, RIN1, IK, TRIM74,
APC2, SPIB, RPL13P5, KRTAP21-2, KRTAP5-3, CHST12, MAU2, KCNG2, SYCE2, H2AC16, TMEM145, HECTD4, EN2, CDON, LOC100128361, SFRP1, CYS1, IPO9, RHOT2, USP21, GRID2, KLC2, ATP1A4, ASPSCR1, DOK7,
SNED1, CRHR1, H3C15, DGCR8, MGRN1, HDHD5-AS1, LINC00619, SOX12, NUDT16L1, GSTA1, IL38, DND1, B4GALNT3, RP1L1, EEF2, EPOR, PABPN1L, MGAT1, TAC4, TAF15, MARCHF9, GPR35, RAB43, PUS7, ZNF578,
ATP2A3, PPOX, TPRN, ZNF252P-AS1, MORC2-AS1, ZNF704, RYR1, RASGEF1C, MC1R, TNRC18, MZF1, P3H1, ZNF519, LMBR1L, NAT8B, PPAN-P2RY11, GOLGA2P5, RPS4Y1, MAVS, LRRC45, ZNF77, SPNS2, OR8H3, PRR14, FBXO27,
BIVM, CDKN2A, SLC2A8, PRR21, GRWD1, MICU1, SAC3D1, KRTAP20-2, SPDYE1, TSHZ1, NFIC, HNRNPUL1, NUP62, MAGEA5P, CLDN9, GRM4, FSCN2, NUTM2E, ELOVL3, SCNN1G, CECR2, CYAT1, SH2D6, PRSS50, PHRF1,
KDM4D, SPTB, CALB1, PRLH, PANX2, MTFMT, PKD1P1, PIGG, LEFTY2, FAM131B, NBPF22P, CERS5, H4C13, C6orf132, C16orf86, IKBKG, SEC61A1, MOGAT3, VHL, RAD54L2, SLC41A1, MED22, GOLGA8A, SH2D4A, CLDN3,
EXOSC6, EPHA1, VARS2, CNOT3, RABL6, MYH14, DPM3, TRABD, ACSM1, NRK, CSAD, CALML6, ERVW-1, SHARPIN, CLVS2, B4GALNT2, LCN9, DEFB4A, LALBA, RPS15, APPBP2, CITED2, HP1BP3, IGFALS, OR51S1,
KHNYN, ANP32A-IT1, MTMR14, CDH23, ZDHHC18, STK11, YPEL4, ALS2CL, ATAD3B, TMEM229B, SNAI1, FGD1, SURF2, SULT1A1, MSLN, HGFAC, COL11A2, MVD, RAD51C, SOX15, CTNNBIP1, OR10H1, DNAH11, WDR18, PPIEL,
STX5, SNHG1, ATP1A1, HROB, NRROS, SYT12, AKT2, LMNTD2, NPR2, CCDC97, SCGB2B2, WFDC1, KRTAP5-11, KLLN, PHETA1, CENPT, PLPP7, ATG4A, CCDC22, ALG2, NRIP2, LCE1F, SNX8, LOXL2, CHAD,
KCNK9, NAB2, KRABD3, FOXD3, ACAP1, AGO1, MANBA, EIF2B3, SLC29A2, VWA5B2, DBP, OSGEP, CACNA1B, ARHGAP4, OR5B21, CACNA1A, GRAMD1B, CCNJ, ZNF586, SLC36A2, NLRX1, FAM3D, RNF31, RNF168, TPCN2,
CCDC185, BSPRY, PDE4C, DCAF16, EEF1A2, MUTYH, TPM4, AMH, DPF3, GFRA4, PLCXD1, PTCH2, TAS2R30, CARD16, RTEL1, LRRC37A4P, SPSB2, PPP4C, VTN, POLQ, ZNF768, CBLC, CAPN10, CSTF2, CIZ1,
CDH15, LOC440311, DUBR, ZNF789, S100P, TRIM13, PARD6A, NUP85, RARS2, TAS2R46, MYO18A, RC3H2, GPR173, GOSR1, SULT1A3, RNASEH2A, ORM2, PGP, NAE1, ZNF460, CCHCR1, TSSC4, TNIP3, DAND5, FOXH1,
CCDC157, PIP5K1C, CALR, LPCAT4, CYGB, GTPBP2, GON4L, ADAMTS5, ZNF841, VNN2, TLR9, TMIGD2, MMP24, QSOX2, TMEM259, TMEM102, RBMY1A3P, IL36A, ORAI3, SLC39A5, FBRS, NYNRIN, SLC37A4, PLEKHH3, LRFN1,
PCDHGC4, PROKR2, JAGN1, PTPN2, P2RY11, SH3BP1, BANP, CDC7, CHST2, LOC100287825, TOP3A, NAA40, POLR1E, OR1E2, HNRNPA1P35, GTF3C2, AAR2, CARS2, CT47B1, SLC36A1, SEC31B, ZIM2, CLN6, NGLY1, ACKR2,
ALOX15, LRRC26, LETM2, ELOB, RRM2, SLC37A3, LY6G6C, CBY3, DNAJB5, CAMK2N2, NFRKB, SMARCC2, BRAT1, ELOA3P, NFYC-AS1, CCDC134, ZNF584, SLC44A3, ZNF335, GLA, LDLR, MKI67, PIGB, LINC02145, LOC391322,
CADM3, INTS15, RPS6KA4, MGA, CTAG1B, KLHL26, PGM5-AS1, DVL3, KRTAP10-2, RPS4Y2, UPF3A, CLMP, ZNF793, TUB, C20orf181, ITGA2B, DMPK, ACAD9, TBC1D22B, SP4, ALDOC, RETREG3, IGDCC3, ZNF256, ZNF876P,
TCF7L1, ACE, GPR83, MAP3K12, KLK12, AGAP2-AS1, INPP4A, C4BPA, PXN, PURB, YIPF2, LIM2, TMEM51, CHST4, ABHD17AP3, FLCN, TNRC6C, DHX15, POLD1, KIAA1614, CAMSAP3, MAP6D1, MTA1, THRSP, RSL1D1,
GDPD3, OVGP1, SLC22A14, NPIPB4, NFKBID, EPS8L2, ARHGEF25, PCDHGC3, LGALSL, LINC00938, ZNF557, VESTAR, TUBA3C, CPSF1, SIGLEC7, SIGMAR1, LYPLA1, TENM1, DUS3L, PRSS27, TENT5B, PGLYRP2, RPH3AL, KCNK4, RNF43,
HNRNPA1P33, MFN1, ZNF219, ANAPC2, ST8SIA5, TFB2M, UBALD1, AP5B1, FCN3, HID1, DCP1A, FGFRL1, SPTBN4, C1orf220, TMEM266, PCNX3, NR0B2, TTYH3, POPDC2, CDH3, DAB2IP, FBXL19-AS1, SNAPC4, NKX6-3, CXXC5,
CNTN6, MTSS1, GARNL3, RPUSD3, MATCAP1, SETD1A, PAXIP1, TRIM68, RBMX, PGF, ATP6V1G2, PRECSIT, COX19, COL8A2, PARL, NPDC1, AMER3, USF3, URGCP, EEF2K, PRSS38, TAS2R14, CACNG2, CD70, WDR97,
KCNC1, CTU1, COL21A1, ANKRD13B, ADAMTS18, VWC2, ZNF662, SFTPB, SAMD10, ZNF860, ZIC4, MFHAS1, KDM3B, RNF151, EIF2S2, FATE1, AOC2, UPF1, NOA1, SLC22A11, STH, PGM5, PCDHB15, PKD1, LOC643201,
LILRB5, LRIT1, SOCS7, ZNF148, PTPN7, CNNM3, GIGYF1, SF3A2, DUOXA2, TBC1D2B, KCTD2, EXO5, CHRD, LINC00921, BCL9L, KLC4, THAP7, MBD5, GPSM1, MATCAP2, RPRD1B, C1QTNF12, ZG16B, CMTM7, ALG6,
PGC, CACFD1, AQP3, DCPS, SPEM2, TDRKH, NDST3, CRTC1, SRPK3, ZCCHC14, DGCR5, TSTD3P, PPP6R2, BRSK2, RNF112, DGAT1, ERAL1, CUTALP, WRNIP1, NRXN2, MGARP, CDK11A, HACD1, ZNF267, USF1,
ST3GAL2, CNPY1, KCND2, IDUA, ZXDB, SLC22A7, TIGD5, VAX2, PRAG1, FPGS, TTTY4B, KTI12, PGCKA1, ACVR2B, SLC9A1, GRB7, PTH2, SNRNP35, SEPTIN12, CEL, MTNAP1, MRPL45, VLDLR-AS1, RELA, POLR1H,
OR14A16, CYB5A, NRTN, DPP9, ZNF814, OR2A12, FFAR2, GTF2H4, PRR12, ALKBH7, DTX1, FAM201B, OR10G3, NKIRAS2, SART1, BDH1, BMP1, SH2D3A, FOXJ3, MBD6, HPDL, COL4A1, FGF20, NHSL2, GSE1,
RBP5, PIGZ, NPIPA5, MIDEAS, TRIR, CD209, RBP2, FBXO6, SLC4A11, PRSS3P2, CKAP2, EEF1DP3, RBM12B-AS1, RBFOX2, ELMOD3, KLHL33, PRND, MAN2C1, TP73, MRM2, SLC22A20P, PTPN23, XYLB, CLUHP3, RPL29,
ZNF534, IL17RE, IGLL1, LOC100132261, ALOX5, GUSB, LPL, COMMD2, OGA, TMPRSS12, MEN1, LYZL6, TMEM43, EHMT1, FAM131C, UNC45A, ZNF395, DNASE1L2, PCOLCE, CDC34, GFOD2, CTDP1, HGS, RBFOX3, KAT6A,
TCF23, UBTD2, SKI, ZDHHC11, WIPI1, RASSF7, DRC5, HPSE, GRK4, PROCA1, ATL2, BICD1, ITIH4, SHMT2, RRAD, AOX1, COL19A1, TTTY15, SRCAP, MTBP, ZNF385D, SLC36A3, EWSR1, ZNF574, TMEM184A,
GLIS1, BRIX1, UTP6, P3H3, KDM5D, SMAD7, PNRC1, CCDC61, HDHD5, LGALS12, INCENP, RAI2, NEUROD2, SOCS1, MAMDC4, MOSPD3, AP5Z1, TRIM62, PRKCZ, NHERF1, ZNF696, ENTPD6, EGR4, SLC5A5, LOC645752,
KDM8, EGFL8, UNG, SLC26A10P, TAS2R19, ZNF653, ZNF821, ZNF491, H1-3, RTL5, SHF, ZC3H3, SCP2D1-AS1, IL15, TSPAN18, APOL5, IKBKB, SPRR1A, TNFRSF18, MACO1, TSC1, VN1R2, HNRNPA2B1, ADRM1, LOC100130285,
SNHG29, DHRS1, PRSS45P, LOC155060, D2HGDH, PDK2, SLC6A5, PLEKHO1, RPS6KA1, CARD17P, EEF1G, DPRX, CSDC2, TRIM42, MICB, METTL25B, KCND3, NCR3, UBTF, LOC392145, INPP5A, CDK5RAP3, GOLT1A, ANO8, AJUBA,
POP1, ZFTRAF1, RAB37, NPEPL1, UPK3A, RASIP1, RAD9A, PKN1, FAU, ZNRF2, ZNF609, MIGA2, SH3GL2, ARMC7, PAX6, MEG3, SPACA5, DEFB1, ZNF845, TMPRSS2, TNRC6B, PRDM13, CCL27, CHMP3, ZNF778,
CCNA2, COL22A1, CKMT1B, TROAP, CASP6, FRS3, ATXN7L2, PAGE1, PLEKHG7, USH1G, MAGEC1, PRSS2, MTNR1A, CD28, ATPAF2, TBC1D16, UMPS, CASP16P, TIAM1, MB21D2, LIN28A, LENG9, EMC9, ZNF177, HKDC1,
HELLS, HPX, ACTL6B, PRR3, SNRNP40, UBASH3B, FGF21, ZBTB5, AKAIN1, CSKMT, ZNF414, MGAT3, SLC13A4, GCK, LGR6, WASH3P, LOC171391, PHKG1, CREBBP, CDHR3, PTGR3, PRPF3, C20orf204, HIRA, ZNF550,
IL17RC, NME6, BOC, UNC5B, TAS2R13, TAS2R20, ZNF468, RPL7A, TP53, KDM1A, LYN, TAF1C, NUP35, HDAC10, ZNF444, SETD1B, CEP131, PTX3, GABRD, ACSM2B, LRRC3B, RNF170, ZSWIM3, GLYATL2, ZNF532,
CIC, GNA11, LINGO3, CTRL, CCER2, NSG1, GATD1, CACNA1G, TIMP4, ADAMTS13, CRY2, PRSS21, CRTC2, LIN37, TCF19, AP1G2, LNX2, PSMG3-AS1, LCE2D, C16orf54, SRGAP2, FCRL5, ZDHHC2, PCBP2, FLJ42627,
MBTPS1, MARCO, SLC16A13, KRI1, RGN, USP22, AFF3, N4BP1, TOB2P1, GALNT18, ZNF212, ADAR, MREG, SLC4A5, RNPEP, EZH2, CHAMP1, GCNT2, NXT1, LCE2A, ZNF48, KRT31, RANBP3, TBC1D31, SLC1A5,
CACNA2D2, ZNF205, FLJ20712, FPR2, FBXW4P1, LINC02210, HOGA1, HSD3B7, RPRD2, NFKBIL1, MC5R, STK26, KCNA3, FGFR1, GLE1, ZNF620, TNMD, TNFRSF25, OR2Z1, CLPP, CREB3L4, DCXR, MEGF11, AANAT, PLEKHG5,
RALGPS1, ITPKC, NHLRC4, INTS10, POLDIP3, CCL1, ATXN7L1, PAPPA2, CES3, FYB2, ZNF507, SIRT7, STXBP5L, TMEM151B, CASQ2, MFSD6L, HTR5A, LOX, PYCR1, SIRAL2, PDXDC2P, COPG2, MAGEA12, RPS6KL1, LOC202181,
KDM5C, NAIF1, EZHIP, F2R, CD300LD-AS1, ZC3H8, C2CD5, CDKN1B, PEX6, RNF103, ENO3, FEN1, ANKRD39, CHRNE, TAOK2, PIGS, DPEP1, AKAP17A, KRTAP9-2, SPTSSA, CDHR5, FDXR, ACTL7A, REC8, EPG5,
NPFF, UTP23, DIP2A, ZNF354C, AXIN1, GATAD2B, UTY, BRICD5, WDR33, CBLN3, FOXE3, ZNF687, DBR1, NPIPA3, SNORD22, SIDT1, TAFAZZIN, SHANK3, RBM10, ZNF17, RNPEPL1, FBL, IGSF9B, ELK3, CCDC28B,
LOC442572, TFAP2E, SLC75A1, OR4X1, H3C1, ALOX12B, H3C11, PRSS1, MNS1, EGF, IFNA4, DNAJC17, SPDYE3, KLF1, LINC01556, PCK2, GNL3L, LRRC75B, MAML3, GPR158, HLA-DPB2, SULT1A2, ATXN2, RRN3P3, SLC35F3,
KRTAP21-1, OR3A2, DNAAF3, PDE9A, POLD3, PORCN, SPINK6, IBSP, ST7-AS1, SART3, FKBP6, NYAP2, TNPO3, EMC3-AS1, OPN1LW, CENPM, RLN3, USP28, H1-2, FIMP1, CCDC110, ABLIM1, PLCB3, ZFY, JMJD7-PLA2G4B,
DENND5B, GRM1, CEACAM19, DKFZP434F142, SFT2D3, OVCA2, SALL4, OBSL1, LINC00900, IZUMO1R, CDH7, SP6, ING2, ETV3, KCNA1, PGBDF, PHKA2, ADAT2, HR, OR8J1, RARG, ZNF677, GPR107, OR2V2, NR2F6,
MDGA1, KRTAP12-3, ZNF333, GADD45G, ACY1, MED4, PRRT2, PKNOX1, CLSTN3, SEBOX, GTPBP6, NFIX, WASH2P, MED26, LOC100130856, TRIP13, GUCY2F, STAC3, S100A2, FASTK, SCAP, DCAF10, RPS11, ZNF549, RAX2,
CLCNKB, SEL1L3, FASN, SYNE4, CLIP1, TLCD3B, BRD9, E4F1, JMJD7, COL27A1, ABCC11, CELA3A, SYTL1, DDX11L5, UNKL, GLI1, DACT1, TAF1L, H1-0, TBX10, P4HA3, AP2A2, PTF1A, CDH18, SLC8A2,
RADIL, CELA2B, AGO2, SND1-IT1, NUPR2, MAGEC2, DUSP5, PRRG2, NDUFB2-AS1, KCNRG, LOC100132304, KCNK12, CHD8, LOC392264, LARP1BP1, KLHL28, CDSN, SLC52A1, STX10, XAB2, PTPRR, SCN2A, SMYD4, LOC441528, TBC1D3P5,
GIPC3, LIN9, MAP3K14, MBTPS2, SBK1, CTC1, GYS1, XRCC3, KLHL29, CA10, LIPT1, CABIN1, USPL1, ESPNL
